Organism: Caenorhabditis elegans
Source: Gene Ontology annotations
Aspect: biological process
Evidence codes: IBA biological aspect of ancestor; IEA electronic annotation; IMP mutant phenotype

Genes annotated directly (9):
- parn-1 (3'-5' exoribonuclease parn-1): involved in, IMP PMID:26919432
- tag-250 (Putative protein tag-250): involved in, IBA
- pid-1 (Protein pid-1): involved in, IMP PMID:31147388
- erh-2 (Enhancer of rudimentary homolog 2): involved in, IMP PMID:31147388; IMP PMID:31216475
- tofu-6 (Embryonic developmental protein tofu-6): involved in, IMP PMID:31147388; IMP PMID:31216475
- prg-1 (Piwi-like protein 1): involved in, IBA; IEA
- pid-3 (Protein pid-3): involved in, IMP PMID:31147388; IMP PMID:31216475
- henn-1 (Small RNA 2'-O-methyltransferase): involved in, IMP PMID:22536158; IBA
- ife-3 (Eukaryotic translation initiation factor 4E-3): involved in, IMP PMID:31147388

Complexes and other annotated entities (1):
- PETISCO, pid-1 variant: involved in, IMP PMID:31147388

Further genes annotated to more specific terms (4):
slfl-3, tofu-2, slfl-4, tofu-1

GO term: piRNA processing
A process leading to the generation of a functional piRNA. piRNAs (Piwi-associated RNAs) are a class of 24- to 30-nucleotide RNAs derived from repeat or complex DNA sequence elements and processed by a Dicer-independent mechanism.
Identifier: GO:0034587
Synonyms: piRNA biogenesis; PIWI-associated RNA biogenesis; PIWI-associated RNA processing
Parent terms: is a regulatory ncRNA processing
Child terms with annotated genes: primary piRNA processing (4)
